# outward rectifier potassium channel activity

Organism: Bos taurus
Source: Gene Ontology annotations
Aspect: molecular function
Evidence codes: IBA biological aspect of ancestor; IEA electronic annotation; ISS sequence or structural similarity

Enables the transmembrane transfer of a potassium ion by an outwardly-rectifying voltage-gated channel. An outwardly rectifying current-voltage relation is one where at any given driving force the outward flow of K+ ions exceeds the inward flow for the opposite driving force.

Genes annotated directly (4):
- KCNA5 (potassium voltage-gated channel subfamily A member 5): enables, IEA
- KCNK10 (potassium two pore domain channel subfamily K member 10): enables, IEA
- KCNQ1 (potassium voltage-gated channel subfamily Q member 1): enables, IEA
- PKD2 (polycystin 2, transient receptor potential cation channel): enables, ISS

Genes annotated directly: enables, IBA; IEA (6):
KCNK16, KCNK18, KCNK3, KCNK4, KCNK5, KCNK9

Genes annotated directly: enables, IBA (4):
KCNK12, KCNK13, KCNK7, KCNT2

Further genes annotated to more specific terms (2):
KCND1 KCND2

Identifier: GO:0015271
Parent terms: is a voltage-gated potassium channel activity
Child terms with annotated genes: A-type (transient outward) potassium channel activity (2)
